microRNA set: SETD1A
Species: Homo sapiens
Database: miEAA, NPInter mature

microRNAs (2):
- hsa-miR-361-3p
- hsa-miR-760
